delayed onset of prospore membrane formation
Schizosaccharomyces pombe, PomBase single-locus phenotype annotations

A cellular process phenotype in which prospore membrane formation begins later than normal.

Identifier: FYPO:0005737
Synonyms: delayed onset of ascospore-type prospore membrane assembly; delayed onset of forespore membrane formation; delayed prospore membrane formation
Parent terms: is a abnormal prospore membrane formation

Genes whose perturbation gives this phenotype (2):
- mug27 (protein kinase Mug27/Slk1): mug27delta (deletion, microscopy) PMID:18562696
- ypt2 (GTPase Ypt2): ypt2-VN (unknown, Not assayed or wild type, microscopy) PMID:27630265
